Horizontal cells, Muller glia
Gallus gallus, singleCellBase

Papers: Gene regulatory networks controlling vertebrate retinal regeneration
Tissue: Muller glia

Markers, PMID 33004674 (5):
- ONECUT2 (one cut homeobox 2)
- ONECUT1 (one cut homeobox 1)
- CALB1 (calbindin 1)
- LHX1 (LIM homeobox 1)
- CBLN3 (cerebellin 3 precursor)
